iModulon: Fur-1 iModulon
Species: Escherichia coli K-12 MG1655
Database: iModulonDB, dataset precise278
Regulator: Fur
Function: Iron homeostasis
Category: Metal Homeostasis
Overlap with the known regulon: precision 90%, recall 25%
Method: independent component analysis of an RNA expression compendium
Expression variance explained: 0.39%

Member genes:
- yjjZ (b4567): protein YjjZ [Function unknown]
- fhuC (b0151): iron(III) hydroxamate ABC transporter ATP binding subunit [Inorganic ion transport and metabolism]
- fhuD (b0152): iron(III) hydroxamate ABC transporter periplasmic binding protein [Inorganic ion transport and metabolism]
- fhuB (b0153): iron(III) hydroxamate ABC transporter membrane subunit [Inorganic ion transport and metabolism]
- entD (b0583): phosphopantetheinyl transferase EntD [Coenzyme transport and metabolism]
- fepA (b0584): ferric enterobactin outer membrane transporter [Inorganic ion transport and metabolism]
- fes (b0585): enterochelin esterase [Inorganic ion transport and metabolism]
- entF (b0586): apo-serine activating enzyme [Secondary metabolites biosynthesis, transport, and catabolism]
- fepE (b0587): polysaccharide co-polymerase family protein FepE [Cell wall/membrane/envelope biogenesis]
- fepC (b0588): ferric enterobactin ABC transporter ATP binding subunit [Inorganic ion transport and metabolism]
- fepG (b0589): ferric enterobactin ABC transporter membrane subunit FepG [Inorganic ion transport and metabolism]
- fepD (b0590): ferric enterobactin ABC transporter membrane subunit FebD [Inorganic ion transport and metabolism]
- entS (b0591): enterobactin exporter EntS [Amino acid transport and metabolism]
- fepB (b0592): ferric enterobactin ABC transporter periplasmic binding protein [Inorganic ion transport and metabolism]
- entC (b0593): isochorismate synthase EntC [Coenzyme transport and metabolism]
- entE (b0594): 2,3-dihydroxybenzoate-AMP ligase [Secondary metabolites biosynthesis, transport, and catabolism]
- entB (b0595): enterobactin synthase component B [Secondary metabolites biosynthesis, transport, and catabolism]
- entA (b0596): 2,3-dihydro-2,3-dihydroxybenzoate dehydrogenase [Lipid transport and metabolism]
- entH (b0597): proofreading thioesterase in enterobactin biosynthesis [Secondary metabolites biosynthesis, transport, and catabolism]
- ybiI (b0803): zinc finger domain-containing protein YbiI [Signal transduction mechanisms]
- ybiX (b0804): PKHD-type hydroxylase YbiX [Function unknown]
- fiu (b0805): putative iron siderophore outer membrane transporter [Inorganic ion transport and metabolism]
- fhuE (b1102): ferric coprogen/ferric rhodotorulic acid outer membrane transporter [Inorganic ion transport and metabolism]
- yncE (b1452): PQQ-like domain-containing protein YncE [Function unknown]
- pqqL (b1494): putative zinc peptidase [Function unknown]
- yddB (b1495): putative TonB-dependent receptor [Inorganic ion transport and metabolism]
- yddA (b1496): ABC transporter family protein YddA [Inorganic ion transport and metabolism]
- sodB (b1656): superoxide dismutase (Fe) [Energy production and conversion]
- sufE (b1679): sulfur acceptor for SufS cysteine desulfurase [Function unknown]
- sufS (b1680): L-cysteine desulfurase [Coenzyme transport and metabolism]
- sufD (b1681): Fe-S cluster scaffold complex subunit SufD [Post-translational modification, protein turnover,and chaperones]
- sufC (b1682): Fe-S cluster scaffold complex subunit SufC [Inorganic ion transport and metabolism]
- sufB (b1683): Fe-S cluster scaffold complex subunit SufB [Post-translational modification, protein turnover,and chaperones]
- sufA (b1684): iron-sulfur cluster insertion protein SufA [Function unknown]
- ydiE (b1705): PF10636 family protein YdiE [Inorganic ion transport and metabolism]
- cirA (b2155): ferric dihyroxybenzoylserine outer membrane transporter [Inorganic ion transport and metabolism]
- nrdH (b2673): glutaredoxin-like protein [Post-translational modification, protein turnover,and chaperones]
- nrdI (b2674): dimanganese-tyrosyl radical cofactor maintenance flavodoxin NrdI [Nucleotide transport and metabolism]
- nrdE (b2675): ribonucleoside-diphosphate reductase 2 subunit alpha [Nucleotide transport and metabolism]
- nrdF (b2676): ribonucleoside-diphosphate reductase 2 subunit beta [Nucleotide transport and metabolism]
- nfeF (b3070): NADPH-dependent ferric chelate reductase [Inorganic ion transport and metabolism]
- bfr (b3336): bacterioferritin [Inorganic ion transport and metabolism]
- fecA (b4291): ferric citrate outer membrane transporter [Inorganic ion transport and metabolism]
- fecR (b4292): regulator for fec operon, periplasmic [Inorganic ion transport and metabolism]
- fecI (b4293): RNA polymerase sigma factor FecI [Transcription]
- ybdZ (b4511): enterobactin biosynthesis protein YbdZ [Function unknown]
- yoeA_1 (b4582_1)
- yoeG_1 (b4640_1)
